thyroid lymphoma
Homo sapiens, Harmonizome dataset DISEASES Text-mining Gene-Disease Association Evidence Scores

Set type: disease
Association: gene-disease associations from automated text-mining of biomedical literature
Measurement: association by text-mining

Genes (41):
PICALM, EBF3, DAP, CHST14, COPS5, CDC25B, SMUG1, EBF1, CDK1, AK6, FLNA, MIR222, IGHV4-39, FOXP1, IGHV3-9, GHSR, TPO, MALT1, MIR221, BCL6, TP53, TEF, CDC25A, CDC25C, IL7,
TG, AICDA, PLK1, PAX5, BIRC3, TIA1, CD5, CCL17, PAX2, CCNB1, CXCL9, FGFR3, CXCR3, CALCA, GHRL, TERT
